RNPEP (Homo sapiens): relations recorded in curated interaction databases

RNPEP interacts with AGL (BioGRID) [PMID 35831314]; APEX1 (BioGRID) [PMID 28986522]; ARMC5 (BioGRID) [PMID 35687106]; AURKA (BioGRID) [PMID 32989298]; BAP1 (BioGRID) [PMID 35446349]; BIRC3 (BioGRID) [PMID 30948266]; BRD4 (BioGRID) [PMID 32416067]; C9orf78 (BioGRID) [PMID 35241646]; CASP9 (IntAct/BioGRID) [PMID 31980649]; CCNF (BioGRID) [PMID 36114006]; CFTR (IntAct) [PMID 36012204]; EFTUD2 (BioGRID) [PMID 28515276]; EMC4 (BioGRID) [PMID 27342126]; FAM98B (BioGRID) [PMID 26344197]; FERMT2 (BioGRID) [PMID 35831314]; GBP2 (BioGRID) [PMID 35831314]; GLA (BioGRID) [PMID 35831314]; GLUD1 (BioGRID) [PMID 35831314]; GPR160 (BioGRID) [PMID 33961781]; GSK3B (BioGRID) [PMID 30711629]; KCNJ2 (BioGRID) [PMID 29549164]; NBR1 (BioGRID) [PMID 33545068]; NHLRC2 (BioGRID) [PMID 30397336]; NTRK1 (BioGRID) [PMID 25921289]; PABPC4 (BioGRID) [PMID 26344197].
RNPEP interacts with PHLDA1 (BioGRID) [PMID 35831314]; PIH1D1 (BioGRID) [PMID 28515276]; PINK1 (BioGRID) [PMID 31300519]; PLEKHA4 (BioGRID) [PMID 31091453]; PRKN (BioGRID) [PMID 35256949, 35509820]; PRPS1 (BioGRID) [PMID 35831314]; RASA1 (BioGRID) [PMID 35831314]; SAR1B (BioGRID) [PMID 35271311]; SCLY (BioGRID) [PMID 35831314]; SEPTIN2 (BioGRID) [PMID 35271311]; SH2D3C (IntAct/BioGRID) [PMID 31980649]; SIRT7 (BioGRID) [PMID 22586326]; SMAD4 (BioGRID) [PMID 31932471]; TRIM25 (BioGRID) [PMID 26344197, 29117863]; TRIM67 (BioGRID) [PMID 36215168]; UBA1 (BioGRID) [PMID 33961781]; UMPS (BioGRID) [PMID 26344197]; YWHAH (BioGRID) [PMID 35271311]; ZFYVE9 (IntAct/BioGRID/HPRD) [PMID 15231748]; ZRANB1 (BioGRID) [PMID 35944360].